positive regulation of mitotic cell cycle
Homo sapiens, miEAA, miRPathDB GO Biological process mature

microRNAs (27):
- hsa-miR-155-5p
- hsa-miR-145-5p
- hsa-miR-195-5p
- hsa-miR-6503-3p
- hsa-miR-29a-3p
- hsa-miR-198
- hsa-miR-497-5p
- hsa-miR-149-5p
- hsa-miR-3191-5p
- hsa-miR-16-1-3p
- hsa-miR-215-5p
- hsa-let-7a-3p
- hsa-miR-27a-5p
- hsa-miR-193b-3p
- hsa-miR-100-5p
- hsa-miR-378b
- hsa-miR-4433b-3p
- hsa-miR-192-5p
- hsa-miR-422a
- hsa-miR-196b-5p
- hsa-miR-26a-5p
- hsa-miR-574-3p
- hsa-miR-92a-3p
- hsa-miR-99a-5p
- hsa-miR-424-5p
- hsa-miR-16-5p
- hsa-miR-125b-5p
